Organism: Drosophila melanogaster
Source: Gene Ontology annotations
Aspect: biological process
Evidence codes: IGI genetic interaction; IMP mutant phenotype

Genes annotated directly (3):
- robo2 (roundabout 2): involved in, IGI with robo1 PMID:18250318
- shg (shotgun): involved in, IMP PMID:18250318
- sli (slit): involved in, IMP PMID:18250318

GO term: outflow tract morphogenesis
The process in which the anatomical structures of the outflow tract are generated and organized. The outflow tract is the portion of the heart through which blood flows into the arteries.
Identifier: GO:0003151
Parent terms: is a anatomical structure morphogenesis; part of heart morphogenesis
